GO term: paracrine signaling
Species: Mus musculus
Database: Gene Ontology annotations
Description: The transfer of information from one cell to another, where the signal travels from the signal-producing cell to the receiving cell by passive diffusion or bulk flow in intercellular fluid. The signaling cell and the receiving cell are usually in the vicinity of each other.
Identifier: GO:0038001
Synonyms: paracrine signalling
Parent terms: is a cell-cell signaling
Aspect: biological process
Evidence codes: IBA biological aspect of ancestor; IDA direct assay; IEA electronic annotation; IMP mutant phenotype; ISO sequence orthology

Genes annotated directly (6):
- Cd34 (CD34 antigen): involved in, IEA; ISO
- Cgas (cyclic GMP-AMP synthase): involved in, IDA PMID:24077100; IDA PMID:28759028; IBA; IEA; 1 more
- Fgf2 (fibroblast growth factor 2): involved in, ISO; IEA
- Pdgfb (platelet derived growth factor subunit B): involved in, IMP PMID:15084468
- Pgr (progesterone receptor): acts upstream of or within, IMP PMID:24190884
- Tnfsf11 (tumor necrosis factor (ligand) superfamily, member 11): acts upstream of or within, IDA PMID:24190884
